FOS (Fos proto-oncogene, AP-1 transcription factor subunit) (part 3 of 9)
Homo sapiens, GTRD 20.06

Method: at least one ChIP-seq meta-cluster of the factor in the promoter, -1000 to +100 bp from the transcription start site

Bound genes, continued:
DIS3, DIS3L, DIS3L-AS1, DIS3L2, DISC1, DISP2, DISP3, DIXDC1, DKC1, DKK2, DKK3, DKK4, DKKL1, DLAT, DLC1, DLD, DLEC1, DLEU2, DLG1, DLG1-AS1, DLG2, DLG4, DLG5, DLGAP1, DLGAP1-AS6,
DLGAP2, DLGAP2-AS1, DLGAP4, DLGAP4-AS1, DLGAP5, DLL1, DLL3, DLL4, DLST, DLX1, DLX2, DLX2-DT, DLX4, DMAC1, DMAC2, DMAC2L, DMAP1, DMBX1, DMC1, DMD, DMGDH, DMKN, DMP1-AS1, DMPK, DMRT2,
DMTF1, DMTF1-AS1, DMTN, DMWD, DMXL1, DMXL2, DNA2, DNAAF1, DNAAF10, DNAAF11, DNAAF19, DNAAF2, DNAAF3, DNAAF3-AS1, DNAAF4, DNAAF4-CCPG1, DNAAF5, DNAAF6, DNAAF8, DNAAF9, DNAH1, DNAH10, DNAH11, DNAH12, DNAH14,
DNAH17, DNAH2, DNAH3, DNAH5, DNAH6, DNAH7, DNAH8, DNAH9, DNAI1, DNAI3, DNAI4, DNAI7, DNAJA1, DNAJA2, DNAJA2-DT, DNAJA3, DNAJA4, DNAJB1, DNAJB11, DNAJB12, DNAJB13, DNAJB14, DNAJB2, DNAJB3, DNAJB4,
DNAJB5, DNAJB5-DT, DNAJB6, DNAJB7, DNAJB8, DNAJB8-AS1, DNAJB9, DNAJC1, DNAJC10, DNAJC11, DNAJC12, DNAJC13, DNAJC14, DNAJC15, DNAJC16, DNAJC17, DNAJC18, DNAJC19, DNAJC2, DNAJC24, DNAJC25, DNAJC25-GNG10, DNAJC27, DNAJC27-AS1, DNAJC28,
DNAJC3, DNAJC3-DT, DNAJC30, DNAJC4, DNAJC5, DNAJC5B, DNAJC6, DNAJC7, DNAJC8, DNAJC9-AS1, DNAL1, DNAL4, DNASE1, DNASE1L1, DNASE1L3, DNASE2, DNER, DNHD1, DNLZ, DNM1, DNM1L, DNM2, DNM3, DNMBP, DNMT1,
DNMT3A, DNMT3B, DNPEP, DNPEP-AS1, DNPH1, DNTTIP1, DNTTIP2, DOC2A, DOC2B, DOCK1, DOCK10, DOCK11P1, DOCK2, DOCK3, DOCK4, DOCK5, DOCK6, DOCK7, DOCK7-DT, DOCK8, DOCK9, DOHH, DOK1, DOK2, DOK3,
DOK4, DOK6, DOK7, DOLK, DOLPP1, DONSON, DOP1A, DOP1B, DORIP1, DOT1L, DPAGT1, DPCD, DPEP1, DPF1, DPF2, DPF3, DPH1, DPH2, DPH3, DPH5, DPH5-DT, DPH6, DPH6-DT, DPH7, DPM1,
DPM3, DPP3, DPP4, DPP7, DPP8, DPP9, DPPA3P10, DPPA3P3, DPRX, DPY19L1, DPY19L2, DPY19L3, DPY19L3-DT, DPY19L4, DPY30, DPYD, DPYD-AS1, DPYS, DPYSL2, DPYSL3, DPYSL5, DQX1, DR1, DRAM1, DRAM1-AS1,
DRAM2, DRAP1, DRC1, DRC10, DRC11L, DRC12, DRC2, DRC3, DRC4, DRC8, DRC9, DRD2, DRD3, DRD4, DRG1, DRG2, DRICH1, DROSHA, DRP2, DSC2, DSCAM-AS1, DSCAML1, DSCC1, DSCR4, DSCR8,
DSCR9, DSE, DSEL, DSG1-AS1, DSG3, DSN1, DST, DSTN, DSTYK, DTD1, DTD2, DTHD1, DTL, DTNA, DTNA-AS1, DTNB, DTNBP1, DTWD1, DTWD1P1, DTWD2, DTX1, DTX2, DTX3, DTX3L, DTX4,
DTYMK, DUOX1, DUOX2, DUOXA2, DUS1L, DUS2, DUS3L, DUS4L, DUSP1, DUSP10, DUSP11, DUSP12, DUSP13B, DUSP14, DUSP15, DUSP16, DUSP18, DUSP19, DUSP2, DUSP21, DUSP22, DUSP23, DUSP28, DUSP3, DUSP5,
DUSP6, DUSP7, DUSP8, DUT, DUT-AS1, DUXAP1, DVL2, DXO, DYM, DYNC1H1, DYNC1I1, DYNC1I2, DYNC1LI1, DYNC1LI2, DYNC1LI2-DT, DYNC2H1, DYNC2I1, DYNC2I2, DYNC2LI1, DYNLL1, DYNLL1P6, DYNLL2, DYNLL2-DT, DYNLRB1, DYNLRB2,
DYNLT1, DYNLT2, DYNLT2B, DYNLT3, DYNLT4, DYNLT5, DYRK1A, DYRK1B, DYRK2, DYRK3, DYRK4, DYSF, DZANK1, DZIP1, DZIP1L, DZIP3, E2F1, E2F2, E2F3, E2F4, E2F5, E2F6, E2F7, E2F8, E4F1,
EAF1, EAF2, EARS2, EBAG9, EBF1, EBF2, EBF4, EBI3, EBLN3P, EBNA1BP2, EBP, EBPL, ECD, ECE1, ECE1-AS1, ECE2, ECEL1, ECH1, ECHDC1, ECHDC2, ECHDC3, ECHS1, ECI1, ECI2-DT, ECM1,
ECPAS, ECSIT, ECT2, ECT2L, EDA, EDA2R, EDARADD, EDC3, EDC4, EDDM13, EDEM1, EDEM2, EDEM3, EDF1, EDIL3-DT, EDN1, EDRF1, EDRF1-DT, EEA1, EED, EEDP1, EEF1A1, EEF1A1P21, EEF1A1P23, EEF1A1P25,
EEF1A1P45, EEF1A2, EEF1AKMT1, EEF1AKMT3, EEF1B2, EEF1B2P6, EEF1D, EEF1DP5, EEF1DP7, EEF1E1, EEF1G, EEF1GP3, EEF2, EEF2K, EEF2KMT, EEFSEC, EEIG1, EEPD1, EFCAB11, EFCAB12, EFCAB13, EFCAB14, EFCAB14-AS1, EFCAB5, EFCAB6,
EFCAB6-DT, EFCAB7, EFEMP1, EFEMP2, EFHB, EFHC1, EFHD1, EFHD2, EFL1, EFNA1, EFNA3, EFNA4, EFNA4-EFNA3, EFNA5, EFNB1, EFNB2, EFNB3, EFR3A, EFR3B, EFS, EFTUD2, EGF, EGFL7, EGFL8, EGFLAM,
EGFLAM-AS1, EGFLAM-AS2, EGFLAM-AS4, EGFLAM-AS5, EGFR, EGLN2, EGLN3, EGOT, EGR1, EGR2, EGR3, EGR4, EHBP1, EHBP1L1, EHD1, EHD2, EHD3, EHD4, EHF, EHHADH, EHMT1, EHMT2, EI24, EID1, EID2B,
EID3, EIF1, EIF1AD, EIF1AX, EIF1B, EIF1P5, EIF2A, EIF2AK1, EIF2AK2, EIF2AK3, EIF2AK3-AS1, EIF2AK3-DT, EIF2AK4, EIF2B1, EIF2B2, EIF2B3, EIF2B4, EIF2B5, EIF2D, EIF2S1, EIF2S2, EIF2S3, EIF3A, EIF3B, EIF3D,
EIF3E, EIF3F, EIF3G, EIF3H, EIF3I, EIF3J, EIF3J-DT, EIF3K, EIF3L, EIF3M, EIF4A1, EIF4A1P7, EIF4A2, EIF4A3, EIF4B, EIF4BP3, EIF4BP4, EIF4E, EIF4E2, EIF4E3, EIF4EBP1, EIF4EBP2, EIF4EBP3, EIF4ENIF1, EIF4G1,
EIF4G2, EIF4G3, EIF4H, EIF5, EIF5A, EIF5A2, EIF5B, EIF6, EIPR1, ELAC1, ELAC2, ELANE, ELAPOR1, ELAPOR2, ELAVL1, ELAVL2, ELF1, ELF2, ELF3, ELF4, ELF5, ELFN1, ELFN2, ELK1, ELK3,
ELK4, ELL, ELL2, ELL3, ELMO1, ELMO2, ELMO3, ELMOD2, ELMOD3, ELN, ELN-AS1, ELOA, ELOA-AS1, ELOA3D, ELOB, ELOC, ELOCP23, ELOCP24, ELOF1, ELOVL1, ELOVL3, ELOVL4, ELOVL5, ELOVL6, ELOVL7,
ELP1, ELP2, ELP3, ELP4, ELP5, ELP6, ELSPBP1, EMC1, EMC1-AS1, EMC10, EMC2, EMC3, EMC4, EMC6, EMC7, EMC8, EMC9, EMCN, EMD, EME1, EME2, EMG1, EMG1-1, EMID1, EMILIN1,
EMILIN2, EML1, EML2, EML2-AS1, EML3, EML5, EML6, EMP1, EMP2, EMP3, EMSY, EMSY-DT, EMX2, EMX2OS, EN1, EN2-DT, ENAH, ENC1, ENDOD1, ENDOG, ENDOU, ENDOV, ENG, ENGASE, ENHO,
ENKUR, ENO1, ENO1-AS1, ENO1P3, ENO2, ENO3, ENOPH1, ENOSF1, ENOX2, ENPEP, ENPP2, ENPP3, ENPP4, ENPP5, ENSA, ENSG00000004866, ENSG00000063587, ENSG00000064489, ENSG00000100101, ENSG00000103472, ENSG00000105793, ENSG00000105889, ENSG00000105988, ENSG00000106540, ENSG00000111671,
ENSG00000111780, ENSG00000111850, ENSG00000115239, ENSG00000116957, ENSG00000119812, ENSG00000120341, ENSG00000120709, ENSG00000124224, ENSG00000124593, ENSG00000125695, ENSG00000126861, ENSG00000128438, ENSG00000130201, ENSG00000130703, ENSG00000133808, ENSG00000133961, ENSG00000137843, ENSG00000139323, ENSG00000139656, ENSG00000140650, ENSG00000141858, ENSG00000141979, ENSG00000144455, ENSG00000144785, ENSG00000145075,
ENSG00000145391, ENSG00000145979, ENSG00000146147, ENSG00000148362, ENSG00000149557, ENSG00000150526, ENSG00000151067, ENSG00000151327, ENSG00000152926, ENSG00000154874, ENSG00000156273, ENSG00000158169, ENSG00000158747, ENSG00000159216, ENSG00000159239, ENSG00000159247, ENSG00000159712, ENSG00000162840, ENSG00000163156, ENSG00000164053, ENSG00000164393, ENSG00000165121, ENSG00000166104, ENSG00000166272, ENSG00000166848,
ENSG00000166984, ENSG00000167459, ENSG00000167774, ENSG00000167807, ENSG00000168129, ENSG00000168852, ENSG00000169084, ENSG00000169093, ENSG00000170409, ENSG00000170647, ENSG00000170919, ENSG00000171483, ENSG00000171570, ENSG00000172799, ENSG00000172974, ENSG00000174325, ENSG00000174840, ENSG00000175170, ENSG00000175604, ENSG00000175779, ENSG00000175841, ENSG00000176124, ENSG00000176183, ENSG00000176222, ENSG00000176510,
ENSG00000176700, ENSG00000177337, ENSG00000177418, ENSG00000177738, ENSG00000177803, ENSG00000177822, ENSG00000178596, ENSG00000178636, ENSG00000178654, ENSG00000178882, ENSG00000179038, ENSG00000179082, ENSG00000179101, ENSG00000179342, ENSG00000179460, ENSG00000180071, ENSG00000180385, ENSG00000180867, ENSG00000181135, ENSG00000181222, ENSG00000181227, ENSG00000181355, ENSG00000181511, ENSG00000182109, ENSG00000182257,
ENSG00000182621, ENSG00000182912, ENSG00000183514, ENSG00000183674, ENSG00000184220, ENSG00000184414, ENSG00000184523, ENSG00000185168, ENSG00000186076, ENSG00000186184, ENSG00000186301, ENSG00000186448, ENSG00000186743, ENSG00000186854, ENSG00000186940, ENSG00000187172, ENSG00000187534, ENSG00000187812, ENSG00000188002, ENSG00000188185, ENSG00000188223, ENSG00000188365, ENSG00000188459, ENSG00000196085, ENSG00000196096,
ENSG00000196295, ENSG00000196301, ENSG00000196605, ENSG00000196741, ENSG00000196826, ENSG00000196951, ENSG00000197099, ENSG00000197182, ENSG00000197536, ENSG00000197912, ENSG00000197943, ENSG00000198106, ENSG00000198211, ENSG00000198948, ENSG00000199691, ENSG00000199975, ENSG00000200084, ENSG00000200814, ENSG00000200895, ENSG00000201533, ENSG00000201581, ENSG00000201628, ENSG00000202360, ENSG00000203321, ENSG00000203363,
ENSG00000203395, ENSG00000203441, ENSG00000203497, ENSG00000203546, ENSG00000203706, ENSG00000203709, ENSG00000203761, ENSG00000203804, ENSG00000204055, ENSG00000204060, ENSG00000204110, ENSG00000204121, ENSG00000204188, ENSG00000204365, ENSG00000204403, ENSG00000204422, ENSG00000204429, ENSG00000204434, ENSG00000204685, ENSG00000204709, ENSG00000204860, ENSG00000205105, ENSG00000205361, ENSG00000205414, ENSG00000205464,
ENSG00000205488, ENSG00000205534, ENSG00000205579, ENSG00000205622, ENSG00000205682, ENSG00000205754, ENSG00000205794, ENSG00000206120, ENSG00000206145, ENSG00000206417, ENSG00000206828, ENSG00000211643, ENSG00000211676, ENSG00000211678, ENSG00000212127, ENSG00000212541, ENSG00000212978, ENSG00000213016, ENSG00000213025, ENSG00000213026, ENSG00000213032, ENSG00000213060, ENSG00000213108, ENSG00000213128, ENSG00000213148,
ENSG00000213159, ENSG00000213160, ENSG00000213172, ENSG00000213204, ENSG00000213228, ENSG00000213297, ENSG00000213386, ENSG00000213453, ENSG00000213488, ENSG00000213513, ENSG00000213540, ENSG00000213574, ENSG00000213601, ENSG00000213644, ENSG00000213724, ENSG00000213761, ENSG00000213786, ENSG00000213871, ENSG00000213872, ENSG00000213888, ENSG00000213904, ENSG00000213997, ENSG00000213999, ENSG00000214031, ENSG00000214041,
ENSG00000214106, ENSG00000214111, ENSG00000214121, ENSG00000214145, ENSG00000214161, ENSG00000214189, ENSG00000214244, ENSG00000214264, ENSG00000214265, ENSG00000214289, ENSG00000214347, ENSG00000214433, ENSG00000214439, ENSG00000214460, ENSG00000214533, ENSG00000214559, ENSG00000214581, ENSG00000214584, ENSG00000214646, ENSG00000214727, ENSG00000214796, ENSG00000214890, ENSG00000214900, ENSG00000215002, ENSG00000215067,
ENSG00000215094, ENSG00000215146, ENSG00000215154, ENSG00000215156, ENSG00000215158, ENSG00000215237, ENSG00000215286, ENSG00000215296, ENSG00000215367, ENSG00000215381, ENSG00000215418, ENSG00000215440, ENSG00000215447, ENSG00000215452, ENSG00000215483, ENSG00000215486, ENSG00000215492, ENSG00000215790, ENSG00000215838, ENSG00000215878, ENSG00000215900, ENSG00000216331, ENSG00000216378, ENSG00000216519, ENSG00000216621,
ENSG00000216624, ENSG00000216740, ENSG00000216775, ENSG00000217041, ENSG00000217078, ENSG00000217120, ENSG00000217372, ENSG00000217404, ENSG00000217488, ENSG00000217585, ENSG00000217718, ENSG00000217801, ENSG00000217805, ENSG00000217825, ENSG00000218018, ENSG00000218180, ENSG00000218198, ENSG00000218418, ENSG00000218483, ENSG00000218676, ENSG00000218713, ENSG00000218976, ENSG00000218996, ENSG00000219027, ENSG00000219294,
ENSG00000219375, ENSG00000219491, ENSG00000219529, ENSG00000219619, ENSG00000219703, ENSG00000219926, ENSG00000219986, ENSG00000219993, ENSG00000220204, ENSG00000220378, ENSG00000220412, ENSG00000220804, ENSG00000220871, ENSG00000221514, ENSG00000222448, ENSG00000222693, ENSG00000223039, ENSG00000223313, ENSG00000223419, ENSG00000223428, ENSG00000223433, ENSG00000223458, ENSG00000223473, ENSG00000223475, ENSG00000223478,
ENSG00000223485, ENSG00000223503, ENSG00000223508, ENSG00000223519, ENSG00000223546, ENSG00000223562, ENSG00000223635, ENSG00000223650, ENSG00000223653, ENSG00000223669, ENSG00000223679, ENSG00000223724, ENSG00000223725, ENSG00000223734, ENSG00000223741, ENSG00000223745, ENSG00000223768, ENSG00000223774, ENSG00000223791, ENSG00000223797, ENSG00000223799, ENSG00000223812, ENSG00000223831, ENSG00000223841, ENSG00000223866,
ENSG00000223884, ENSG00000223899, ENSG00000223910, ENSG00000223920, ENSG00000223928, ENSG00000223935, ENSG00000223946, ENSG00000223984, ENSG00000224031, ENSG00000224032, ENSG00000224040, ENSG00000224043, ENSG00000224063, ENSG00000224080, ENSG00000224086, ENSG00000224092, ENSG00000224093, ENSG00000224134, ENSG00000224136, ENSG00000224157, ENSG00000224187, ENSG00000224207, ENSG00000224208, ENSG00000224220, ENSG00000224238,
ENSG00000224260, ENSG00000224273, ENSG00000224311, ENSG00000224312, ENSG00000224324, ENSG00000224358, ENSG00000224361, ENSG00000224367, ENSG00000224412, ENSG00000224415, ENSG00000224431, ENSG00000224441, ENSG00000224465, ENSG00000224467, ENSG00000224493, ENSG00000224505, ENSG00000224553, ENSG00000224556, ENSG00000224566, ENSG00000224579, ENSG00000224614, ENSG00000224616, ENSG00000224647, ENSG00000224671, ENSG00000224672,
ENSG00000224689, ENSG00000224711, ENSG00000224713, ENSG00000224723, ENSG00000224727, ENSG00000224758, ENSG00000224769, ENSG00000224786, ENSG00000224808, ENSG00000224897, ENSG00000225039, ENSG00000225046, ENSG00000225055, ENSG00000225094, ENSG00000225122, ENSG00000225138, ENSG00000225173, ENSG00000225205, ENSG00000225216, ENSG00000225226, ENSG00000225238, ENSG00000225259, ENSG00000225334, ENSG00000225392, ENSG00000225401,
ENSG00000225447, ENSG00000225463, ENSG00000225506, ENSG00000225510, ENSG00000225511, ENSG00000225513, ENSG00000225632, ENSG00000225642, ENSG00000225675, ENSG00000225720, ENSG00000225727, ENSG00000225728, ENSG00000225741, ENSG00000225746, ENSG00000225760, ENSG00000225762, ENSG00000225779, ENSG00000225806, ENSG00000225807, ENSG00000225851, ENSG00000225870, ENSG00000225880, ENSG00000225885, ENSG00000225914, ENSG00000225935,
ENSG00000225938, ENSG00000225969, ENSG00000225975, ENSG00000225978, ENSG00000225979, ENSG00000225981, ENSG00000225990, ENSG00000226032, ENSG00000226043, ENSG00000226149, ENSG00000226193, ENSG00000226200, ENSG00000226212, ENSG00000226213, ENSG00000226243, ENSG00000226285, ENSG00000226314, ENSG00000226330, ENSG00000226355, ENSG00000226419, ENSG00000226427, ENSG00000226435, ENSG00000226440, ENSG00000226441, ENSG00000226443,
ENSG00000226445, ENSG00000226472, ENSG00000226510, ENSG00000226570, ENSG00000226580, ENSG00000226592, ENSG00000226604, ENSG00000226652, ENSG00000226664, ENSG00000226756, ENSG00000226803, ENSG00000226819, ENSG00000226822, ENSG00000226853, ENSG00000226859, ENSG00000226864, ENSG00000226900, ENSG00000226912, ENSG00000226965, ENSG00000227008, ENSG00000227011, ENSG00000227014, ENSG00000227028, ENSG00000227036, ENSG00000227038,
ENSG00000227068, ENSG00000227078, ENSG00000227096, ENSG00000227097, ENSG00000227110, ENSG00000227160, ENSG00000227175, ENSG00000227179, ENSG00000227198, ENSG00000227227, ENSG00000227236, ENSG00000227243, ENSG00000227245, ENSG00000227248, ENSG00000227271, ENSG00000227330, ENSG00000227383, ENSG00000227406, ENSG00000227432, ENSG00000227436, ENSG00000227482, ENSG00000227492, ENSG00000227508, ENSG00000227540, ENSG00000227543,
ENSG00000227604, ENSG00000227634, ENSG00000227644, ENSG00000227671, ENSG00000227685, ENSG00000227702, ENSG00000227706, ENSG00000227722, ENSG00000227745, ENSG00000227775, ENSG00000227790, ENSG00000227799, ENSG00000227803, ENSG00000227813, ENSG00000227864, ENSG00000227873, ENSG00000227910, ENSG00000227946, ENSG00000227953, ENSG00000227959, ENSG00000228002, ENSG00000228007, ENSG00000228015, ENSG00000228027, ENSG00000228040,
ENSG00000228043, ENSG00000228044, ENSG00000228045, ENSG00000228081, ENSG00000228111, ENSG00000228167, ENSG00000228169, ENSG00000228174, ENSG00000228175, ENSG00000228201, ENSG00000228236, ENSG00000228238, ENSG00000228242, ENSG00000228248, ENSG00000228261, ENSG00000228265, ENSG00000228274, ENSG00000228288, ENSG00000228293, ENSG00000228295, ENSG00000228322, ENSG00000228323, ENSG00000228327, ENSG00000228328, ENSG00000228340,
ENSG00000228350, ENSG00000228354, ENSG00000228393, ENSG00000228404, ENSG00000228420, ENSG00000228430, ENSG00000228432, ENSG00000228437, ENSG00000228450, ENSG00000228459, ENSG00000228481, ENSG00000228485, ENSG00000228507, ENSG00000228512, ENSG00000228525, ENSG00000228616, ENSG00000228620, ENSG00000228624, ENSG00000228638, ENSG00000228667, ENSG00000228681, ENSG00000228687, ENSG00000228700, ENSG00000228711, ENSG00000228737,
ENSG00000228750, ENSG00000228782, ENSG00000228791, ENSG00000228801, ENSG00000228814, ENSG00000228839, ENSG00000228848, ENSG00000228909, ENSG00000228917, ENSG00000228918, ENSG00000228933, ENSG00000228956, ENSG00000229015, ENSG00000229036, ENSG00000229048, ENSG00000229052, ENSG00000229068, ENSG00000229083, ENSG00000229093, ENSG00000229140, ENSG00000229143, ENSG00000229204, ENSG00000229211, ENSG00000229276, ENSG00000229291,
ENSG00000229334, ENSG00000229345, ENSG00000229386, ENSG00000229388, ENSG00000229390, ENSG00000229399, ENSG00000229407, ENSG00000229462, ENSG00000229473, ENSG00000229498, ENSG00000229539, ENSG00000229559, ENSG00000229582, ENSG00000229585, ENSG00000229647, ENSG00000229652, ENSG00000229664, ENSG00000229666, ENSG00000229672, ENSG00000229694, ENSG00000229703, ENSG00000229715, ENSG00000229716, ENSG00000229751, ENSG00000229754,
ENSG00000229766, ENSG00000229782, ENSG00000229785, ENSG00000229815, ENSG00000229840, ENSG00000229862, ENSG00000229922, ENSG00000229931, ENSG00000229938, ENSG00000229947, ENSG00000229970, ENSG00000229989, ENSG00000230021, ENSG00000230024, ENSG00000230056, ENSG00000230091, ENSG00000230098, ENSG00000230104, ENSG00000230124, ENSG00000230137, ENSG00000230140, ENSG00000230165, ENSG00000230183, ENSG00000230185, ENSG00000230201,
ENSG00000230204, ENSG00000230216, ENSG00000230258, ENSG00000230276, ENSG00000230284, ENSG00000230289, ENSG00000230290, ENSG00000230300, ENSG00000230309, ENSG00000230310, ENSG00000230313, ENSG00000230322, ENSG00000230337, ENSG00000230372, ENSG00000230375, ENSG00000230385, ENSG00000230400, ENSG00000230438, ENSG00000230457, ENSG00000230515, ENSG00000230530, ENSG00000230535, ENSG00000230546, ENSG00000230570, ENSG00000230603,
ENSG00000230612, ENSG00000230621, ENSG00000230630, ENSG00000230641, ENSG00000230647, ENSG00000230658, ENSG00000230661, ENSG00000230695, ENSG00000230710, ENSG00000230729, ENSG00000230731, ENSG00000230739, ENSG00000230769, ENSG00000230807, ENSG00000230813, ENSG00000230832, ENSG00000230834, ENSG00000230852, ENSG00000230866, ENSG00000230882, ENSG00000230918, ENSG00000230929, ENSG00000230939, ENSG00000230955, ENSG00000231004,
ENSG00000231060, ENSG00000231150, ENSG00000231154, ENSG00000231160, ENSG00000231169, ENSG00000231170, ENSG00000231188, ENSG00000231207, ENSG00000231236, ENSG00000231276, ENSG00000231294, ENSG00000231296, ENSG00000231304, ENSG00000231310, ENSG00000231313, ENSG00000231328, ENSG00000231344, ENSG00000231345, ENSG00000231409, ENSG00000231441, ENSG00000231466, ENSG00000231467, ENSG00000231471, ENSG00000231513, ENSG00000231529,
ENSG00000231547, ENSG00000231579, ENSG00000231584, ENSG00000231622, ENSG00000231648, ENSG00000231699, ENSG00000231703, ENSG00000231711, ENSG00000231747, ENSG00000231750, ENSG00000231770, ENSG00000231793, ENSG00000231802, ENSG00000231809, ENSG00000231827, ENSG00000231837, ENSG00000231840, ENSG00000231856, ENSG00000231881, ENSG00000231894, ENSG00000231916, ENSG00000231920, ENSG00000231933, ENSG00000231978, ENSG00000231980,
ENSG00000231991, ENSG00000232022, ENSG00000232046, ENSG00000232050, ENSG00000232065, ENSG00000232098, ENSG00000232101, ENSG00000232104, ENSG00000232115, ENSG00000232117, ENSG00000232118, ENSG00000232174, ENSG00000232200, ENSG00000232202, ENSG00000232208, ENSG00000232212, ENSG00000232238, ENSG00000232296, ENSG00000232298, ENSG00000232342, ENSG00000232354, ENSG00000232455, ENSG00000232480, ENSG00000232486, ENSG00000232494,
ENSG00000232504, ENSG00000232528, ENSG00000232546, ENSG00000232599, ENSG00000232675, ENSG00000232698, ENSG00000232725, ENSG00000232728, ENSG00000232734, ENSG00000232736, ENSG00000232739, ENSG00000232743, ENSG00000232756, ENSG00000232765, ENSG00000232787, ENSG00000232807, ENSG00000232835, ENSG00000232855, ENSG00000232874, ENSG00000232879, ENSG00000232909, ENSG00000232912, ENSG00000232947, ENSG00000233038, ENSG00000233045,
ENSG00000233047, ENSG00000233058, ENSG00000233081, ENSG00000233098, ENSG00000233117, ENSG00000233139, ENSG00000233143, ENSG00000233155, ENSG00000233203, ENSG00000233246, ENSG00000233255, ENSG00000233263, ENSG00000233270, ENSG00000233275, ENSG00000233299, ENSG00000233304, ENSG00000233333, ENSG00000233387, ENSG00000233396, ENSG00000233405, ENSG00000233419, ENSG00000233454, ENSG00000233487, ENSG00000233491, ENSG00000233509,
ENSG00000233511, ENSG00000233516, ENSG00000233529, ENSG00000233547, ENSG00000233590, ENSG00000233643, ENSG00000233664, ENSG00000233672, ENSG00000233684, ENSG00000233713, ENSG00000233720, ENSG00000233723, ENSG00000233730, ENSG00000233747, ENSG00000233797, ENSG00000233805, ENSG00000233806, ENSG00000233821, ENSG00000233825, ENSG00000233836, ENSG00000233858, ENSG00000233860, ENSG00000233868, ENSG00000233871, ENSG00000233891,
ENSG00000233928, ENSG00000233933, ENSG00000233937, ENSG00000233975, ENSG00000233990, ENSG00000234076, ENSG00000234099, ENSG00000234104, ENSG00000234117, ENSG00000234142, ENSG00000234193, ENSG00000234233, ENSG00000234261, ENSG00000234282, ENSG00000234283, ENSG00000234336, ENSG00000234345, ENSG00000234350, ENSG00000234382, ENSG00000234391, ENSG00000234402, ENSG00000234436, ENSG00000234476, ENSG00000234494, ENSG00000234509,
ENSG00000234548, ENSG00000234568, ENSG00000234569, ENSG00000234595, ENSG00000234614, ENSG00000234678, ENSG00000234688, ENSG00000234689, ENSG00000234690, ENSG00000234695, ENSG00000234699, ENSG00000234758, ENSG00000234775, ENSG00000234784, ENSG00000234811, ENSG00000234813, ENSG00000234816, ENSG00000234832, ENSG00000234896, ENSG00000234967, ENSG00000234999, ENSG00000235013, ENSG00000235020, ENSG00000235021, ENSG00000235035,
ENSG00000235045, ENSG00000235058, ENSG00000235079, ENSG00000235083, ENSG00000235084, ENSG00000235101, ENSG00000235105, ENSG00000235121, ENSG00000235151, ENSG00000235159, ENSG00000235166, ENSG00000235189, ENSG00000235200, ENSG00000235205, ENSG00000235214, ENSG00000235237, ENSG00000235243, ENSG00000235352, ENSG00000235354, ENSG00000235361, ENSG00000235369, ENSG00000235371, ENSG00000235382, ENSG00000235408, ENSG00000235420,
ENSG00000235469, ENSG00000235497, ENSG00000235501, ENSG00000235513, ENSG00000235522, ENSG00000235525, ENSG00000235549, ENSG00000235586, ENSG00000235645, ENSG00000235681, ENSG00000235685, ENSG00000235733, ENSG00000235734, ENSG00000235763, ENSG00000235790, ENSG00000235804, ENSG00000235811, ENSG00000235819, ENSG00000235848, ENSG00000235888, ENSG00000235911, ENSG00000235944, ENSG00000235945, ENSG00000235988, ENSG00000235997,
ENSG00000236008, ENSG00000236021, ENSG00000236030, ENSG00000236056, ENSG00000236068, ENSG00000236105, ENSG00000236107, ENSG00000236146, ENSG00000236164, ENSG00000236180, ENSG00000236200, ENSG00000236248, ENSG00000236255, ENSG00000236269, ENSG00000236307, ENSG00000236318, ENSG00000236347, ENSG00000236352, ENSG00000236420, ENSG00000236445, ENSG00000236514, ENSG00000236519, ENSG00000236527, ENSG00000236540, ENSG00000236580,
ENSG00000236591, ENSG00000236617, ENSG00000236658, ENSG00000236677, ENSG00000236750, ENSG00000236751, ENSG00000236770, ENSG00000236797, ENSG00000236848, ENSG00000236894, ENSG00000236936, ENSG00000236940, ENSG00000236944, ENSG00000237017, ENSG00000237021, ENSG00000237025, ENSG00000237042, ENSG00000237054, ENSG00000237073, ENSG00000237074, ENSG00000237094, ENSG00000237126, ENSG00000237137, ENSG00000237138, ENSG00000237139,
ENSG00000237154, ENSG00000237166, ENSG00000237193, ENSG00000237234, ENSG00000237259, ENSG00000237265, ENSG00000237268, ENSG00000237276, ENSG00000237279, ENSG00000237298, ENSG00000237301, ENSG00000237323, ENSG00000237349, ENSG00000237352, ENSG00000237380, ENSG00000237423, ENSG00000237436, ENSG00000237451, ENSG00000237453, ENSG00000237460, ENSG00000237493, ENSG00000237499, ENSG00000237525, ENSG00000237550, ENSG00000237601,
ENSG00000237642, ENSG00000237643, ENSG00000237670, ENSG00000237705, ENSG00000237719, ENSG00000237722, ENSG00000237747, ENSG00000237753, ENSG00000237775, ENSG00000237784, ENSG00000237797, ENSG00000237831, ENSG00000237854, ENSG00000237864, ENSG00000237892, ENSG00000237945, ENSG00000237947, ENSG00000237955, ENSG00000237977, ENSG00000237980, ENSG00000237990, ENSG00000238013, ENSG00000238018, ENSG00000238022, ENSG00000238045,
ENSG00000238058, ENSG00000238061, ENSG00000238066, ENSG00000238092, ENSG00000238123, ENSG00000238141, ENSG00000238164, ENSG00000238166, ENSG00000238178, ENSG00000238220, ENSG00000238221, ENSG00000238224, ENSG00000238231, ENSG00000238249, ENSG00000238254, ENSG00000238266, ENSG00000238279, ENSG00000238287, ENSG00000238290, ENSG00000238344, ENSG00000238755, ENSG00000239263, ENSG00000239280, ENSG00000239332, ENSG00000239455,
ENSG00000239500, ENSG00000239523, ENSG00000239544, ENSG00000239569, ENSG00000239602, ENSG00000239626, ENSG00000239783, ENSG00000239828, ENSG00000239872, ENSG00000239899, ENSG00000239911, ENSG00000239944, ENSG00000239969, ENSG00000239985, ENSG00000240002, ENSG00000240033, ENSG00000240050, ENSG00000240180, ENSG00000240216, ENSG00000240328, ENSG00000240454, ENSG00000240477, ENSG00000240524, ENSG00000240535, ENSG00000240652,
ENSG00000240708, ENSG00000240759, ENSG00000240766, ENSG00000240790, ENSG00000240875, ENSG00000241143, ENSG00000241146, ENSG00000241383, ENSG00000241462, ENSG00000241464, ENSG00000241572, ENSG00000241621, ENSG00000241641, ENSG00000241690, ENSG00000241907, ENSG00000241984, ENSG00000241990, ENSG00000242073, ENSG00000242136, ENSG00000242147, ENSG00000242154, ENSG00000242162, ENSG00000242180, ENSG00000242242, ENSG00000242244
